# H4 histone acetyltransferase complex

Organism: Aspergillus nidulans FGSC A4
Source: Gene Ontology annotations
Aspect: cellular component
Evidence codes: IEA electronic annotation

A protein complex which is capable of H4 histone acetyltransferase activity.

Genes annotated directly (1):
- eaf3: part of, IEA

Further genes annotated to more specific terms (13):
ANIA_06284, yaf9, arp4, ANIA_03926, esa1, epl1, ANIA_02935, ANIA_03071, eaf1, ANIA_01004, swc4, ANIA_09126, acnA

Identifier: GO:1902562
Parent terms: is a histone acetyltransferase complex
Child terms with annotated genes: H4/H2A histone acetyltransferase complex (13); NSL complex (1)
